Set: calnexin
Species: Homo sapiens
Database: Harmonizome dataset GeneRIF Biological Term Annotations
Set type: biological term
Association: gene-biological term associations from literature-supported statements describing functions of genes
Measurement: association by literature curation

Genes (38):
- EGFR (epidermal growth factor receptor)
- PPIB (peptidylprolyl isomerase B)
- BCAP31 (B cell receptor associated protein 31)
- SERPINA1 (serpin family A member 1)
- PRNP (prion protein (Kanno blood group))
- ICAM2 (intercellular adhesion molecule 2)
- PDIA3 (protein disulfide isomerase family A member 3)
- ZNRF4 (zinc and ring finger 4)
- NCSTN (nicastrin)
- HLA-C (major histocompatibility complex, class I, C)
- B2M (beta-2-microglobulin)
- RRBP1 (ribosome binding protein 1)
- TAP1 (transporter 1, ATP binding cassette subfamily B member)
- TYR (tyrosinase)
- IL2RG (interleukin 2 receptor subunit gamma)
- ICAM1 (intercellular adhesion molecule 1)
- EDEM1 (ER degradation enhancing alpha-mannosidase like protein 1)
- ST8SIA1 (ST8 alpha-N-acetyl-neuraminide alpha-2,8-sialyltransferase 1)
- AGTR1 (angiotensin II receptor type 1)
- CLGN (calmegin)
- CXCL8 (C-X-C motif chemokine ligand 8)
- ABCA1 (ATP binding cassette subfamily A member 1)
- CD1D (CD1d molecule)
- CALR (calreticulin)
- SLC6A1 (solute carrier family 6 member 1)
- LMAN1 (lectin, mannose binding 1)
- CFTR (CF transmembrane conductance regulator)
- DRD1 (dopamine receptor D1)
- LAMP2 (lysosome associated membrane protein 2)
- TAP2 (transporter 2, ATP binding cassette subfamily B member)
- IL2RB (interleukin 2 receptor subunit beta)
- LAMP1 (lysosome associated membrane protein 1)
- PACS2 (phosphofurin acidic cluster sorting protein 2)
- OPRD1 (opioid receptor delta 1)
- GNRHR (gonadotropin releasing hormone receptor)
- ATP2A2 (ATPase sarcoplasmic/endoplasmic reticulum Ca2+ transporting 2)
- CANX (calnexin)
- DRD2 (dopamine receptor D2)
